H2AX complex II (human)
Homo sapiens, Enrichr library CORUM

Set type: subunits of a protein complex or assembly
Resource: http://mips.helmholtz-muenchen.de/genre/proj/corum/

Genes (10):
- CALR (calreticulin)
- H2AX (H2A.X variant histone)
- H2BC14 (H2B clustered histone 14)
- H2BC26 (H2B clustered histone 26)
- H2BC3 (H2B clustered histone 3)
- H4C16 (H4 histone 16)
- HSPA5 (heat shock protein family A (Hsp70) member 5)
- LOC440577
- PTCD3 (pentatricopeptide repeat domain 3)
- YBX3 (Y-box binding protein 3)
